Organism: Mus musculus
Source: RegNetwork

Targets (41):
- Akt1 (Akt serine/threonine kinase 1)
- Akt2 (Akt serine/threonine kinase 2)
- Akt3 (Akt serine/threonine kinase 3)
- Anapc7 (anaphase promoting complex subunit 7)
- Aqp2 (aquaporin 2)
- Arc (activity regulated cytoskeletal-associated protein)
- Bcl2 (B cell leukemia/lymphoma 2)
- Bdnf (brain derived neurotrophic factor)
- Bub1 (BUB1, mitotic checkpoint serine/threonine kinase)
- Camk2a (calcium/calmodulin-dependent protein kinase II alpha)
- Camk2b (calcium/calmodulin-dependent protein kinase II, beta)
- Camk2d (calcium/calmodulin-dependent protein kinase II, delta)
- Camk2g (calcium/calmodulin-dependent protein kinase II gamma)
- Camk4 (calcium/calmodulin-dependent protein kinase IV)
- Crebbp (CREB binding protein)
- Crem (cAMP responsive element modulator)
- Crh (corticotropin releasing hormone)
- Dapk1 (death associated protein kinase 1)
- Ddx17 (DEAD box helicase 17)
- Ddx41 (DEAD box helicase 41)
- Ddx5 (DEAD box helicase 5)
- Ep300 (E1A binding protein p300)
- Fos (Fos proto-oncogene, AP-1 transcription factor subunit)
- Fosb (Fos B proto-oncogene, AP-1 transcription factor subunit)
- Gsk3b (glycogen synthase kinase 3 beta)
- H3f3a (H3.3 histone A)
- Hira (histone cell cycle regulator)
- Mapk1 (mitogen-activated protein kinase 1)
- Mapk3 (mitogen-activated protein kinase 3)
- Mcl1 (myeloid cell leukemia sequence 1)
- Mitf (melanogenesis associated transcription factor)
- Npy (neuropeptide Y)
- Pcna (proliferating cell nuclear antigen)
- Pdyn (prodynorphin)
- Ppp1ca (protein phosphatase 1 catalytic subunit alpha)
- Ppp1cb (protein phosphatase 1 catalytic subunit beta)
- Ppp1cc (protein phosphatase 1 catalytic subunit gamma)
- Prkaca (protein kinase, cAMP dependent, catalytic, alpha)
- Prkacb (protein kinase, cAMP dependent, catalytic, beta)
- Prkx (protein kinase, X-linked)
- Smc2 (structural maintenance of chromosomes 2)

Regulator: Creb3l4 (cAMP responsive element binding protein 3-like 4)
